Organism: Homo sapiens
Source: Rat Genome Database disease ontology annotations
Evidence codes: IAGP association of genotype and phenotype

Genes annotated directly (1):
- P4HTM (prolyl 4-hydroxylase, transmembrane): IAGP from ClinVar; IAGP from OMIM; IAGP from ClinVar PMID:25741868; 1 more

Disease: HYPOTONIA, HYPOVENTILATION, IMPAIRED INTELLECTUAL DEVELOPMENT, DYSAUTONOMIA, EPILEPSY, AND EYE ABNORMALITIES
An autosomal recessive neurodevelopmental syndrome characterized by global developmental delay, poor or absent speech, hypotonia, variable ocular movement and visual abnormalities, and respiratory difficulties, including hypoventilation, and sleep apnea.
Identifier: DOID:9003689
Synonyms: HIDEA; P4HTM-RELATED CONDITION
Parent terms: is a syndrome; is a Multiple Abnormalities
